Organism: Homo sapiens
Source: KEA3, ARCHS4.coexp library
Content: genes co-expressed with the kinase across public RNA-seq samples

Co-expressed genes (300):
AARS1, ACACA, ACIN1, ACLY, AHCTF1, AHCY, AK2, ALYREF, ANAPC1, ANKRD52, ANLN, ANP32A, AP2B1, ARHGAP11A, ASCC3, ASPM, ATAD2, ATAD3A, BAZ1B, BIRC6, BLTP2, BRCA1, BUB1, BUB1B, CAD,
CANX, CAPRIN1, CCAR2, CCNA2, CCT3, CCT5, CCT7, CDC25A, CDC6, CDCA2, CDCA5, CDK12, CENPF, CENPO, CEP192, CEP55, CHAF1A, CHD4, CHD8, CHML, CIT, CKAP5, CLTC, CLUH, CNOT1,
CSE1L, CTPS1, DARS2, DAZAP1, DDB1, DDX11, DDX21, DDX42, DEK, DEPDC1, DHFR, DHX15, DHX37, DHX9, DIAPH3, DTL, DYNC1H1, E2F1, ECPAS, ECT2, EEF2, EIF3A, EIF3B, EIF3C, EIF4A1,
EIF4B, EIF4G1, EPRS1, ESPL1, ETF1, EXO1, FANCI, FAT1, FKBP4, FOXM1, G3BP1, GANAB, GART, GCN1, GMPS, GTF2I, GTF3C1, GTF3C4, H1-2, H3C2, HASPIN, HCFC1, HDGF, HDLBP, HEATR1,
HERC2, HIRA, HMMR, HNRNPA1, HNRNPA3, HNRNPAB, HNRNPK, HNRNPL, HNRNPU, HNRNPUL1, HSPA9, HSPD1, HUWE1, HYOU1, IARS1, IARS2, ICE1, ICMT, IGF2BP1, IGF2BP3, ILF3, INCENP, INTS1, IPO5, IPO7,
IQGAP3, JPT2, KDM1A, KDM3B, KDM5C, KHSRP, KIF11, KIF14, KIF20A, KIF23, KIF2C, KIF4A, KIFC1, KMT2D, KPNB1, LARP1, LARS1, LMNB1, LMNB2, LRBA, LRPPRC, LRRC59, MAZ, MCM10, MCM3,
MCM4, MCM5, MCM6, MCM7, MDC1, MDN1, MKI67, MLEC, MSH6, MTA2, MTHFD1, MTOR, MYBBP1A, MYBL2, NACC1, NCAPD2, NCAPD3, NCAPG, NCAPG2, NCAPH, NDC1, NEMP1, NOC2L, NOLC1, NONO,
NOP14, NOP9, NPM1, NSD1, NSD2, NSUN2, NUCKS1, NUFIP2, NUP153, NUP155, NUP160, NUP188, NUP205, NUP210, ORC1, PA2G4, PAICS, PANK3, PARP1, PDCD11, PDS5A, PES1, PFAS, PHB2, PIP5K1A,
PKN3, PLCG2, POLD1, POLE, POLQ, POLR1A, PRC1, PRPF8, PRRC2A, PRRC2B, PTPN11, QSER1, RACGAP1, RAD21, RAD23B, RAD54L, RANBP2, RBM12, RBM15, RCC1, RCC2, RECQL4, RIF1, RNF169, RPL4,
RRM1, RRM2, RRP1B, SACS, SCRIB, SELENOI, SERBP1, SF3B3, SFPQ, SLC7A1, SMARCC1, SMC1A, SMC2, SMC4, SMG5, SND1, SNRNP200, SP1, SPAG5, SRRM2, SRSF1, SSRP1, STIL, STIP1, SUPT16H,
SUPT6H, SYNCRIP, TARS1, TASOR2, TCF20, TCOF1, TEAD1, TFDP1, TICRR, TIMELESS, TMPO, TNPO1, TOMM20, TOP2A, TOPBP1, TPR, TPX2, TRIM28, TRIO, TRIP12, TRRAP, TSSK5P, TTF2, TTLL12, TUBB,
U2AF2, U2SURP, UBA1, UBA2, UBAP2L, UBE3C, UBR4, UBR5, UBTF, UGGT1, URB1, URB2, USP24, USP9X, UTP20, VARS1, WDHD1, WNK1, XPO1, XPO5, XPOT, XRCC5, YBX1, ZBTB12, ZNF664

Kinase: PRKDC (protein kinase, DNA-activated, catalytic subunit)
